microRNA set: negative regulation of lipopolysaccharide-mediated signaling pathway (GO:0031665)
Species: Homo sapiens
Database: miEAA, GO Annotations indirect mature

microRNAs (244):
hsa-miR-4766-5p, hsa-miR-2115-3p, hsa-miR-6728-3p, hsa-miR-623, hsa-miR-6895-3p, hsa-miR-6507-5p, hsa-miR-520g-3p, hsa-miR-3926, hsa-miR-371a-5p, hsa-miR-4421, hsa-miR-661, hsa-miR-130b-3p, hsa-miR-4635, hsa-miR-99b-5p, hsa-miR-6780b-3p, hsa-miR-939-3p, hsa-miR-6833-3p, hsa-miR-3689a-3p, hsa-let-7c-3p, hsa-miR-10a-5p, hsa-miR-32-5p, hsa-miR-4303, hsa-miR-6511a-5p, hsa-miR-93-3p, hsa-miR-759,
hsa-miR-6499-3p, hsa-miR-455-3p, hsa-miR-1827, hsa-miR-4433a-3p, hsa-miR-148b-5p, hsa-miR-1267, hsa-miR-6837-3p, hsa-miR-30b-3p, hsa-miR-649, hsa-miR-3074-5p, hsa-miR-6740-3p, hsa-miR-1306-3p, hsa-miR-3658, hsa-miR-144-3p, hsa-miR-30c-2-3p, hsa-miR-371b-5p, hsa-miR-8085, hsa-miR-6849-3p, hsa-miR-130a-3p, hsa-miR-214-3p, hsa-miR-1343-3p, hsa-miR-3934-5p, hsa-miR-6892-3p, hsa-miR-25-3p, hsa-miR-3202,
hsa-miR-454-3p, hsa-miR-1273h-5p, hsa-miR-3977, hsa-miR-4646-5p, hsa-miR-548m, hsa-miR-490-3p, hsa-miR-4694-5p, hsa-miR-6847-5p, hsa-miR-6861-5p, hsa-miR-3689c, hsa-miR-3613-3p, hsa-miR-6809-3p, hsa-miR-593-3p, hsa-miR-3190-5p, hsa-miR-6732-3p, hsa-miR-6878-5p, hsa-miR-6873-3p, hsa-miR-6736-3p, hsa-miR-378a-5p, hsa-miR-5197-5p, hsa-miR-516b-3p, hsa-miR-4257, hsa-miR-373-5p, hsa-miR-4684-5p, hsa-miR-3689d,
hsa-miR-6852-3p, hsa-miR-6501-5p, hsa-miR-3191-5p, hsa-miR-4797-5p, hsa-miR-6779-5p, hsa-miR-650, hsa-miR-4742-3p, hsa-miR-6864-3p, hsa-miR-4426, hsa-miR-5699-3p, hsa-miR-301b-3p, hsa-miR-3973, hsa-miR-6817-3p, hsa-miR-6516-5p, hsa-miR-506-5p, hsa-miR-7977, hsa-miR-504-3p, hsa-miR-412-3p, hsa-miR-4768-3p, hsa-miR-516a-3p, hsa-miR-3165, hsa-miR-7162-5p, hsa-miR-665, hsa-miR-3156-5p, hsa-miR-124-3p,
hsa-miR-4743-3p, hsa-miR-4795-5p, hsa-miR-6731-5p, hsa-miR-6818-3p, hsa-miR-4469, hsa-miR-367-5p, hsa-miR-7110-3p, hsa-miR-148b-3p, hsa-miR-339-5p, hsa-miR-363-5p, hsa-miR-4725-5p, hsa-miR-6845-3p, hsa-miR-4678, hsa-miR-7851-3p, hsa-miR-3612, hsa-miR-31-5p, hsa-miR-586, hsa-miR-3689b-3p, hsa-miR-219a-1-3p, hsa-miR-4772-3p, hsa-miR-6787-3p, hsa-miR-149-5p, hsa-miR-942-3p, hsa-miR-4653-5p, hsa-miR-5186,
hsa-miR-769-5p, hsa-miR-6854-5p, hsa-miR-4537, hsa-miR-887-5p, hsa-miR-99a-5p, hsa-miR-6749-3p, hsa-miR-6783-3p, hsa-miR-30c-1-3p, hsa-miR-4724-5p, hsa-miR-1910-3p, hsa-miR-548s, hsa-miR-101-3p, hsa-miR-4780, hsa-miR-383-3p, hsa-miR-513c-5p, hsa-miR-655-5p, hsa-miR-7847-3p, hsa-miR-2467-3p, hsa-miR-1199-5p, hsa-miR-106a-3p, hsa-miR-6744-3p, hsa-miR-6890-3p, hsa-miR-4295, hsa-miR-514b-5p, hsa-miR-6751-3p,
hsa-miR-520d-5p, hsa-miR-4755-3p, hsa-miR-4793-5p, hsa-miR-4768-5p, hsa-miR-544b, hsa-miR-3666, hsa-miR-500a-3p, hsa-miR-520h, hsa-miR-4757-5p, hsa-miR-877-3p, hsa-miR-4533, hsa-miR-744-3p, hsa-miR-92b-3p, hsa-miR-4747-5p, hsa-miR-335-5p, hsa-miR-3135b, hsa-miR-361-5p, hsa-miR-15a-5p, hsa-miR-224-3p, hsa-miR-6788-5p, hsa-miR-4778-5p, hsa-miR-377-5p, hsa-miR-4487, hsa-miR-3664-5p, hsa-miR-522-3p,
hsa-miR-1277-5p, hsa-miR-194-5p, hsa-miR-3921, hsa-miR-548c-3p, hsa-miR-367-3p, hsa-miR-331-5p, hsa-miR-363-3p, hsa-miR-2115-5p, hsa-miR-129-5p, hsa-miR-8073, hsa-miR-10b-5p, hsa-miR-16-5p, hsa-miR-630, hsa-miR-4662b, hsa-miR-3909, hsa-miR-3670, hsa-miR-6742-3p, hsa-miR-431-5p, hsa-miR-3160-3p, hsa-miR-4430, hsa-miR-7162-3p, hsa-miR-92a-3p, hsa-miR-98-5p, hsa-miR-558, hsa-miR-6086,
hsa-miR-6874-3p, hsa-miR-4698, hsa-miR-892c-5p, hsa-miR-6754-3p, hsa-miR-4695-5p, hsa-miR-4493, hsa-miR-5196-5p, hsa-miR-3672, hsa-miR-7152-5p, hsa-miR-6079, hsa-miR-3652, hsa-miR-221-5p, hsa-miR-1304-3p, hsa-miR-524-5p, hsa-miR-372-5p, hsa-miR-4668-5p, hsa-miR-555, hsa-miR-6873-5p, hsa-miR-100-5p, hsa-miR-1287-3p, hsa-miR-6852-5p, hsa-miR-3163, hsa-miR-204-3p, hsa-miR-375-3p, hsa-miR-629-5p,
hsa-miR-2276-5p, hsa-miR-449b-3p, hsa-miR-26b-5p, hsa-miR-6745, hsa-miR-6885-3p, hsa-miR-616-5p, hsa-miR-6780a-5p, hsa-miR-6809-5p, hsa-miR-5006-5p, hsa-miR-224-5p, hsa-miR-301a-3p, hsa-miR-942-5p, hsa-miR-4423-5p, hsa-miR-4786-5p, hsa-miR-6851-5p, hsa-miR-4425, hsa-miR-642a-5p, hsa-miR-4647, hsa-miR-122-5p
